reciprocal meiotic recombination (GO:0007131)
Mus musculus, miEAA, GO Annotations indirect mature

microRNAs (43):
mmu-miR-101c, mmu-miR-124-3p, mmu-miR-1264-3p, mmu-miR-128-3p, mmu-miR-148a-3p, mmu-miR-148b-3p, mmu-miR-149-5p, mmu-miR-152-3p, mmu-miR-181a-5p, mmu-miR-181b-5p, mmu-miR-181c-5p, mmu-miR-181d-5p, mmu-miR-1896, mmu-miR-297b-3p, mmu-miR-3064-5p, mmu-miR-3073a-5p, mmu-miR-3085-3p, mmu-miR-3110-5p, mmu-miR-328-3p, mmu-miR-329-3p, mmu-miR-337-3p, mmu-miR-3470b, mmu-miR-362-3p, mmu-miR-466a-3p, mmu-miR-466d-3p,
mmu-miR-466e-3p, mmu-miR-466f-3p, mmu-miR-466i-3p, mmu-miR-466n-3p, mmu-miR-466q, mmu-miR-467f, mmu-miR-467g, mmu-miR-5125, mmu-miR-543-3p, mmu-miR-582-3p, mmu-miR-669c-3p, mmu-miR-669f-3p, mmu-miR-669m-3p, mmu-miR-6715-3p, mmu-miR-6997-3p, mmu-miR-743a-3p, mmu-miR-743b-3p, mmu-miR-7b-5p
